microRNA set: positive regulation of monocyte aggregation
Species: Homo sapiens
Database: miEAA, miRPathDB GO Biological process mature

microRNAs (1):
- hsa-miR-204-5p
